Monosomy 5p ORPHA:281
Homo sapiens, Enrichr library Orphanet Augmented 2021

Set type: genes associated with a disease
Resource: http://www.orphadata.org/

Genes (102):
- ADCY5 (adenylate cyclase 5)
- ADCY8 (adenylate cyclase 8)
- ADCYAP1R1 (ADCYAP receptor type I)
- ADGRL3 (adhesion G protein-coupled receptor L3)
- ANK2 (ankyrin 2)
- ARNT2 (aryl hydrocarbon receptor nuclear translocator 2)
- ASTN1 (astrotactin 1)
- ASXL3 (ASXL transcriptional regulator 3)
- ATP1A2 (ATPase Na+/K+ transporting subunit alpha 2)
- BRINP1 (BMP/retinoic acid inducible neural specific 1)
- BRINP2 (BMP/retinoic acid inducible neural specific 2)
- C11orf87 (chromosome 11 open reading frame 87)
- C14orf132 (chromosome 14 open reading frame 132)
- CADM3 (cell adhesion molecule 3)
- CADPS (calcium dependent secretion activator)
- CDH11 (cadherin 11)
- CLSTN2 (calsyntenin 2)
- CNTN3 (contactin 3)
- COL11A1 (collagen type XI alpha 1 chain)
- CSRNP3 (cysteine and serine rich nuclear protein 3)
- CTNND2 (catenin delta 2)
- DCLK1 (doublecortin like kinase 1)
- DGKI (diacylglycerol kinase iota)
- DOK5 (docking protein 5)
- EFS (embryonal Fyn-associated substrate)
- FAM13C (family with sequence similarity 13 member C)
- FBXL7 (F-box and leucine rich repeat protein 7)
- GALNT17 (polypeptide N-acetylgalactosaminyltransferase 17)
- GAP43 (growth associated protein 43)
- GFRA1 (GDNF family receptor alpha 1)
- GRIA1 (glutamate ionotropic receptor AMPA type subunit 1)
- GRIA2 (glutamate ionotropic receptor AMPA type subunit 2)
- GRIA3 (glutamate ionotropic receptor AMPA type subunit 3)
- GRIA4 (glutamate ionotropic receptor AMPA type subunit 4)
- GRIK3 (glutamate ionotropic receptor kainate type subunit 3)
- GRIN2A (glutamate ionotropic receptor NMDA type subunit 2A)
- GUCY1A2 (guanylate cyclase 1 soluble subunit alpha 2)
- ID4 (inhibitor of DNA binding 4)
- IGFBP5 (insulin like growth factor binding protein 5)
- KALRN (kalirin RhoGEF kinase)
- KCNIP1 (potassium voltage-gated channel interacting protein 1)
- LARGE1 (LARGE xylosyl- and glucuronyltransferase 1)
- LRATD1 (LRAT domain containing 1)
- LRFN5 (leucine rich repeat and fibronectin type III domain containing 5)
- LRRC4C (leucine rich repeat containing 4C)
- LRRTM1 (leucine rich repeat transmembrane neuronal 1)
- LRRTM3 (leucine rich repeat transmembrane neuronal 3)
- LSAMP (limbic system associated membrane protein)
- MAGEL2 (MAGE family member L2)
- MAGI2 (membrane associated guanylate kinase, WW and PDZ domain containing 2)
- MAP2 (microtubule associated protein 2)
- MAP6 (microtubule associated protein 6)
- MAPK10 (mitogen-activated protein kinase 10)
- MAPK4 (mitogen-activated protein kinase 4)
- NFASC (neurofascin)
- NLGN4X (neuroligin 4 X-linked)
- NOVA1 (NOVA alternative splicing regulator 1)
- NPAS3 (neuronal PAS domain protein 3)
- NRXN1 (neurexin 1)
- NTM (neurotrimin)
- NTRK2 (neurotrophic receptor tyrosine kinase 2)
- OPCML (opioid binding protein/cell adhesion molecule like)
- PABPC5 (poly(A) binding protein cytoplasmic 5)
- PCDH17 (protocadherin 17)
- PCDH19 (protocadherin 19)
- PCDHB10 (protocadherin beta 10)
- PCDHB15 (protocadherin beta 15)
- PCDHB4 (protocadherin beta 4)
- PDZRN3 (PDZ domain containing ring finger 3)
- PHYHIPL (phytanoyl-CoA 2-hydroxylase interacting protein like)
- PLP1 (proteolipid protein 1)
- PLPPR4 (phospholipid phosphatase related 4)
- PLPPR5 (phospholipid phosphatase related 5)
- PRICKLE2 (prickle planar cell polarity protein 2)
- PTN (pleiotrophin)
- PTPRD (protein tyrosine phosphatase receptor type D)
- PTPRT (protein tyrosine phosphatase receptor type T)
- PTPRZ1 (protein tyrosine phosphatase receptor type Z1)
- RGS7BP (regulator of G protein signaling 7 binding protein)
- RNF180 (ring finger protein 180)
- RUNX1T1 (RUNX1 partner transcriptional co-repressor 1)
- SEMA5A (semaphorin 5A)
- SEMA5B (semaphorin 5B)
- SEMA6D (semaphorin 6D)
- SHISA6 (shisa family member 6)
- SLC6A1 (solute carrier family 6 member 1)
- ST8SIA3 (ST8 alpha-N-acetyl-neuraminide alpha-2,8-sialyltransferase 3)
- STMN2 (stathmin 2)
- SYNDIG1 (synapse differentiation inducing 1)
- TAFA5 (TAFA chemokine like family member 5)
- TCEAL2 (transcription elongation factor A like 2)
- TCEAL7 (transcription elongation factor A like 7)
- TENM4 (teneurin transmembrane protein 4)
- THY1 (Thy-1 cell surface antigen)
- TMEM132B (transmembrane protein 132B)
- TMEM200C (transmembrane protein 200C)
- TMEM35A (transmembrane protein 35A)
- TMEM47 (transmembrane protein 47)
- TRIL (TLR4 interactor with leucine rich repeats)
- TRIM2 (tripartite motif containing 2)
- VAT1L (vesicle amine transport 1 like)
- ZNF423 (zinc finger protein 423)
